Organism: Mus musculus
Source: miEAA, miRTarBase mature

microRNAs (6):
mmu-miR-151-3p mmu-miR-1a-3p mmu-miR-206-3p mmu-miR-378b mmu-miR-463-3p mmu-miR-677-5p

microRNA set: Mup19
